Gene set: PMC7940623-41467 2021 21725 MOESM11 ESM.xlsx-Extended Data Table 9 regulons-ESRRA ESRRA
Species: Homo sapiens
Database: Enrichr library Rummagene transcription factors
Study: PMC7940623
Set type: gene sets mined from supplementary tables of open-access papers
Resource: https://rummagene.com/

Genes (17):
ANO1 ATP8A2 CDK6 CORO6 ESRRA GRM4 HCN2 LHFPL1 MMACHC PLS1 SALL2 SEC14L2 SHANK1 SHOX2 SPTB YPEL2 ZFR2
